Relations of Homo sapiens DIPK1B in MSigDB transcription factor motif sets, through Pathway Commons

DIPK1B has its expression controlled by ESRRA; SF1.